# endocytic recycling (GO:0032456)

Organism: Caenorhabditis elegans
Source: WormEnrichr library GO Biological Process 2018
Set type: genes annotated to a Gene Ontology biological process

Genes (13):
- vps-51 (Vacuolar protein sorting-associated protein 51 homolog)
- rme-1 (Dynamin-type G domain-containing protein)
- num-1 (Numb-related protein 1;PID domain-containing protein)
- rfip-1 (FIP-RBD domain-containing protein)
- rme-4 (UDENN domain-containing protein)
- vps-52 (Vacuolar protein sorting-associated protein 52 homolog)
- alx-1 (Apoptosis-linked gene 2-interacting protein X 1)
- rab-10 (Ras-related protein Rab-10)
- maa-1 (ACB domain-containing protein)
- rab-35 (Ras-related protein Rab-35)
- sdpn-1 (SH3 domain-containing protein)
- ehbp-1 (EH domain-binding protein 1)
- fat-3 (Delta(6)-fatty-acid desaturase fat-3;Fatty acid desaturase domain-containing protein)
